HRG (Homo sapiens): relations recorded in curated interaction databases

HRG interacts with ABTB2 (BioGRID) [PMID 33961781]; AGPAT1 (BioGRID) [PMID 33961781]; ASXL2 (BioGRID) [PMID 24981860]; BRPF1 (BioGRID) [PMID 24981860]; BRPF3 (BioGRID) [PMID 24981860]; C1QA (HPRD) [PMID 9184145]; C1QB (HPRD) [PMID 9184145]; C3 (BioGRID) [PMID 24981860]; CCR1 (BioGRID) [PMID 33961781]; CHRD (BioGRID) [PMID 21988832]; CRTAP (BioGRID) [PMID 33961781]; CUL4A (BioGRID) [PMID 32235678]; CYSRT1 (IntAct/BioGRID) [PMID 32296183]; DPPA4 (BioGRID) [PMID 26687479]; FBLN5 (BioGRID) [PMID 33961781]; FBN1 (BioGRID) [PMID 33961781]; FBN2 (BioGRID) [PMID 33961781]; FCGR1A (HPRD) [PMID 10421785]; FGA (BioGRID/HPRD) [PMID 9276466]; FN1 (BioGRID) [PMID 21988832]; GNG8 (BioGRID) [PMID 33961781]; GRN (BioGRID) [PMID 33961781]; H2BC17 (BioGRID) [PMID 24981860]; IMPACT (BioGRID) [PMID 33961781]; ING4 (IntAct/BioGRID) [PMID 24981860].
HRG interacts with JADE1 (BioGRID) [PMID 24981860]; JADE3 (BioGRID) [PMID 24981860]; KAT6A (BioGRID) [PMID 24981860]; KLK10 (BioGRID) [PMID 33961781]; LRP1B (BioGRID) [PMID 21420681]; LTBP4 (BioGRID) [PMID 33961781]; MBNL1 (BioGRID) [PMID 33961781]; MED30 (BioGRID) [PMID 33961781]; MYC (BioGRID) [PMID 35013218]; NANOG (BioGRID) [PMID 26687479]; P3H1 (BioGRID) [PMID 33961781]; P3H3 (BioGRID) [PMID 33961781]; P3H4 (BioGRID) [PMID 33961781]; P4HA1 (BioGRID) [PMID 33961781]; PCGF1 (BioGRID) [PMID 26687479]; PHF11 (BioGRID) [PMID 33961781]; PLG (HPRD) [PMID 8478593]; PLSCR1 (IntAct/BioGRID) [PMID 21988832, 33961781]; POU5F1 (BioGRID) [PMID 26687479]; PPP1R7 (BioGRID) [PMID 33961781]; RABAC1 (IntAct/BioGRID) [PMID 21988832]; RCCD1 (IntAct/BioGRID) [PMID 24981860]; RCHY1 (IntAct/BioGRID) [PMID 21988832]; RGS20 (IntAct/BioGRID) [PMID 32296183, 33961781]; RHBDD1 (BioGRID) [PMID 33961781].
HRG interacts with RPN2 (BioGRID) [PMID 36168628]; SARAF (BioGRID) [PMID 33961781]; SERPINC1 (BioGRID) [PMID 24981860]; SERPING1 (BioGRID) [PMID 24981860]; SPRY1 (BioGRID) [PMID 21988832]; STING1 (IntAct) [PMID 29251827]; THBS1 (HPRD) [PMID 6438154]; TNFRSF1A (BioGRID) [PMID 21988832]; UBE2U (BioGRID) [PMID 33961781]; UTY (IntAct/BioGRID) [PMID 24981860].